# tRNA-dihydrouridine20a synthase activity

Organism: Canis lupus familiaris
Source: Gene Ontology annotations
Aspect: molecular function
Evidence codes: IEA electronic annotation

Catalysis of the reaction: a 5,6-dihydrouracil20a in tRNA + NAD(P) = H+ + a uracil20a in tRNA + NAD(P)H.

Genes annotated directly (1):
- DUS4L (dihydrouridine synthase 4 like): enables, IEA

Identifier: GO:0102266
Parent terms: is a tRNA dihydrouridine synthase activity
